Organism: Homo sapiens
Source: DIANA-TarBase v9

Targets supported by HITS-CLIP (131):
ABL1 ACLY ACTR3 AP2S1 APH1A ASCC3 ATRNL1 BAG3 BARD1 BTAF1 CACNA2D1 CANX CBLB CCDC88A CDK5R1 CEP70 CLASP2 COPS2 CS CSRP2 DHTKD1 DICER1 DNMBP DOCK6 DST
DYNC1LI1 EIF4G3 ENSG00000283782 ENSG00000288698 FANCI FASN FAT3 FAU FBXO30 FBXO34 FGFR1 FGL1 FOXJ3 GABRE GGPS1 GLG1 GLYR1 GPHN HYOU1 ITSN1 KBTBD2 KMT2B KTN1 LGALS3 MBD5
MBNL1 MIER3 MLEC MMP24 NCAM1 NCBP2 NDUFS4 NFIA NOG ORC3 PACSIN2 PATJ PAXBP1 PCDH17 PCGF2 PHIP POLE2 POLG2 POU3F4 PSME1 PTP4A1 RAB3GAP2 RAB4A RAB5A RAD50
RAP1GDS1 RBM33 RBSN RFX7 RGMB RICTOR RND1 RNF130 RPN2 RRAGA SAT1 SCO1 SENP6 SERINC1 SETD2 SGK1 SGTB SH3GL2 SH3PXD2A SH3TC1 SLC15A4 SMARCA5 SOX11 SPOPL SRRM2
ST8SIA2 TALDO1 TAS2R20 TBCE THBS1 TMEM168 TMTC4 TPI1 TRAM1L1 TSC22D2 TUBGCP3 UBR5 UNC13D UNK URB1 USP13 USP38 USP46 VAT1L VEZF1 VMA22 VWA8 WAPL WDFY3 WDR6
YWHAQ ZBTB21 ZDHHC20 ZFHX2 ZFYVE26 ZNF770

Targets supported by HITS-CLIP, PAR-CLIP (5):
- LOC128125822 (uncharacterized LOC128125822)
- MAP1B (microtubule associated protein 1B)
- OGT (O-linked N-acetylglucosamine (GlcNAc) transferase)
- SEC61A1 (SEC61 translocon subunit alpha 1)
- TAX1BP1 (Tax1 binding protein 1)

Targets supported by PAR-CLIP (86):
- EXOC4 (exocyst complex component 4)
- EEF2 (eukaryotic translation elongation factor 2)
- NDFIP2 (Nedd4 family interacting protein 2)
- CPS1 (carbamoyl-phosphate synthase 1)
- TPD52L2 (TPD52 like 2)
- MDM2 (MDM2 proto-oncogene)
- GTPBP10 (GTP binding protein 10)
- CLUH (CLUH binding protein of NUMT mRNA)
- DKK1 (dickkopf Wnt signaling pathway inhibitor 1)
- TP53BP2 (tumor protein p53 binding protein 2)
- ZNF462 (zinc finger protein 462)
- ODC1 (ornithine decarboxylase 1)
- RPS16 (ribosomal protein S16)
- FHIP1A (FHF complex subunit HOOK interacting protein 1A)
- KPNA4 (karyopherin subunit alpha 4)
- BMI1 (BMI1 proto-oncogene, polycomb ring finger)
- ASF1A (anti-silencing function 1A histone chaperone)
- AP1G1 (adaptor related protein complex 1 subunit gamma 1)
- SLC35F5 (solute carrier family 35 member F5)
- NDUFB10 (NADH:ubiquinone oxidoreductase subunit B10)
- LRRC8A (leucine rich repeat containing 8 VRAC subunit A)
- MARVELD2 (MARVEL domain containing 2)
- SIK1 (salt inducible kinase 1)
- RO60 (Ro60, Y RNA binding protein)
- TEDC2 (tubulin epsilon and delta complex 2)
- SOCS5 (suppressor of cytokine signaling 5)
- ZBTB20 (zinc finger and BTB domain containing 20)
- ZC3H3 (zinc finger CCCH-type containing 3)
- NOL9 (nucleolar protein 9)
- BNC2 (basonuclin zinc finger protein 2)
- UBAP2L (ubiquitin associated protein 2 like)
- SLC37A3 (solute carrier family 37 member 3)
- HOXC11 (homeobox C11)
- IP6K1 (inositol hexakisphosphate kinase 1)
- PPIL1 (peptidylprolyl isomerase like 1)
- NOTCH2 (notch receptor 2)
- ACYP1 (acylphosphatase 1)
- RAPGEF2 (Rap guanine nucleotide exchange factor 2)
- ZMYM1 (zinc finger MYM-type containing 1)
- MEAF6 (MYST/Esa1 associated factor 6)
- DNAJC7 (DnaJ heat shock protein family (Hsp40) member C7)
- HMCES (5-hydroxymethylcytosine binding, ES cell specific)
- PRPF19 (pre-mRNA processing factor 19)
- TWF1 (twinfilin actin binding protein 1)
- WDR35 (WD repeat domain 35)
- NCOA6 (nuclear receptor coactivator 6)
- DIAPH1 (diaphanous related formin 1)
- AGPAT1 (1-acylglycerol-3-phosphate O-acyltransferase 1)
- ATF1 (activating transcription factor 1)
- SLC7A6 (solute carrier family 7 member 6)
- PTBP1 (polypyrimidine tract binding protein 1)
- URB2 (URB2 ribosome biogenesis homolog)
- RNF114 (ring finger protein 114)
- DCTN1 (dynactin subunit 1)
- POP1 (POP1 ribonuclease P/MRP subunit)
- SAV1 (salvador family WW domain containing protein 1)
- ILK (integrin linked kinase)
- ANKRD52 (ankyrin repeat domain 52)
- PPM1A (protein phosphatase, Mg2+/Mn2+ dependent 1A)
- RBMX (RNA binding motif protein X-linked)
- PDHX (pyruvate dehydrogenase complex component X)
- CLTC (clathrin heavy chain)
- TTC17 (tetratricopeptide repeat domain 17)
- PHC3 (polyhomeotic homolog 3)
- SYNCRIP (synaptotagmin binding cytoplasmic RNA interacting protein)
- HCCS (holocytochrome c synthase)
- C5orf15 (chromosome 5 open reading frame 15)
- IRF1 (interferon regulatory factor 1)
- MTF1 (metal regulatory transcription factor 1)
- RPL32 (ribosomal protein L32)
- ELOVL5 (ELOVL fatty acid elongase 5)
- MESD (mesoderm development LRP chaperone)
- VASP (vasodilator stimulated phosphoprotein)
- SAMD8 (sterile alpha motif domain containing 8)
- ARHGEF2 (Rho/Rac guanine nucleotide exchange factor 2)
- UBTD2 (ubiquitin domain containing 2)
- RAB18 (RAB18, member RAS oncogene family)
- SMC5 (structural maintenance of chromosomes 5)
- TMED9 (transmembrane p24 trafficking protein 9)
- CHD8 (chromodomain helicase DNA binding protein 8)
- SACS (sacsin molecular chaperone)
- NUDT3 (nudix hydrolase 3)
- ZNF484 (zinc finger protein 484)
- NPEPPS (aminopeptidase puromycin sensitive)
- UBAP1 (ubiquitin associated protein 1)
- FTSJ1 (FtsJ RNA 2'-O-methyltransferase 1)

microRNA: hsa-miR-217-5p
